Organism: Macaca mulatta
Source: Gene Ontology annotations
Aspect: biological process
Evidence codes: IEA electronic annotation

Genes annotated directly: involved in, IEA (14):
- CD300A (CD300a molecule)
- TP53INP1 (tumor protein p53 inducible nuclear protein 1)
- TRIM32 (tripartite motif containing 32)
- EMD (emerin)
- SFRP1 (secreted frizzled related protein 1)
- TP53 (tumor protein p53)
- B4GALT7 (beta-1,4-galactosyltransferase 7)
- DAB2IP (DAB2 interacting protein)
- CDC73 (cell division cycle 73)
- FTH1 (ferritin heavy chain 1)
- PAWR (pro-apoptotic WT1 regulator)
- PEX2 (peroxisomal biogenesis factor 2)
- MED25 (mediator complex subunit 25)
- MYC (MYC proto-oncogene, bHLH transcription factor)

GO term: negative regulation of fibroblast proliferation
Any process that stops, prevents, or reduces the frequency, rate or extent of multiplication or reproduction of fibroblast cells.
Identifier: GO:0048147
Synonyms: down regulation of fibroblast proliferation; down-regulation of fibroblast proliferation; downregulation of fibroblast proliferation
Parent terms: is a negative regulation of cell population proliferation; is a regulation of fibroblast proliferation
Regulates: negatively regulates fibroblast proliferation
